Organism: Macaca mulatta
Source: Gene Ontology annotations
Aspect: biological process
Evidence codes: IEA electronic annotation

Genes annotated directly (1):
- TGFB1 (transforming growth factor beta 1): involved in, IEA

GO term: positive regulation of microglia differentiation
Any process that activates, maintains or increases the frequency, rate or extent of microglia differentiation, the process in which a relatively unspecialized cell acquires specialized features of a microglial cell.
Identifier: GO:0014008
Synonyms: positive regulation of microglial cell differentiation; up regulation of microglia differentiation; up-regulation of microglia differentiation; upregulation of microglia differentiation
Parent terms: is a regulation of microglia differentiation; is a positive regulation of macrophage differentiation; is a positive regulation of glial cell differentiation
Regulates: positively regulates microglia differentiation
